tyramine biosynthetic process
Arabidopsis thaliana, Gene Ontology annotations

The chemical reactions and pathways resulting in the formation of tyramine.

Identifier: GO:1901695
Synonyms: tyramine anabolism; tyramine biosynthesis; tyramine formation; tyramine synthesis
Parent terms: is a phenol-containing compound biosynthetic process; is a primary amino compound biosynthetic process
Aspect: biological process
Evidence codes: IMP mutant phenotype

Genes annotated directly (1):
- TYRDC (L-tyrosine decarboxylase): acts upstream of or within, IMP PMID:21284755
